microRNA set: SMIM12
Species: Homo sapiens
Database: miEAA, NPInter mature

microRNAs (2):
hsa-miR-130b-3p hsa-miR-96-5p
